Organism: Homo sapiens
Source: Enrichr library Rare Diseases AutoRIF Gene Lists
Set type: genes associated with a disease
Resource: https://amp.pharm.mssm.edu/geneshot/

Genes (10):
ATM CLC GPI MOS PDHA1 POLE PRKN SLC2A1 TLE5 VIM

Gene set: Dystonia 18
